immune response-regulating cell surface receptor signaling pathway
Canis lupus familiaris, Gene Ontology annotations

The series of molecular signals initiated by an extracellular ligand binding to a receptor on the surface of the target cell capable of activating, perpetuating, or inhibiting an immune response.

Identifier: GO:0002768
Synonyms: immune response-regulating cell surface receptor signalling pathway
Parent terms: is a immune response-regulating signaling pathway; is a cell surface receptor signaling pathway
Child terms with annotated genes: immune response-activating cell surface receptor signaling pathway (123); immune response-inhibiting cell surface receptor signaling pathway (10); Fc receptor signaling pathway (15)
Aspect: biological process
Evidence codes: IBA biological aspect of ancestor; IEA electronic annotation

Genes annotated directly (5):
- VAV2 (vav guanine nucleotide exchange factor 2): involved in, IBA
- FPR2 (formyl peptide receptor 2): involved in, IEA
- CD40 (CD40 molecule): involved in, IBA; IEA
- VAV1 (vav guanine nucleotide exchange factor 1): involved in, IBA
- BTLA (B and T lymphocyte associated): involved in, IEA; IBA

Further genes annotated to more specific terms (139):
A0A8I3MLE4, A0A8I3NH79, A0A8I3P5W8, A0A8I3P6P0, A0A8I3PNS2, A0A8I3PXC6, A0A8I3RS37, A0A8I3RS62, A0A8I3RZG6, ABL1, AP3B1, BAG6, BCL10, BCL2, BLK, BTK, BTN1A1, BTN2A2, BTNL2, BTNL9, C3, C3AR1, C5AR1, C5AR2, CD14,
CD19, CD247, CD276, CD28, CD3D, CD3E, CD3G, CD4, CD79A, CD79B, CHUK, CLEC12B, CLEC2B, CMKLR1, CMKLR2, CTLA4, DENND1B, ECSIT, EIF2B1, EIF2B2, EIF2B5, ERMAP, FCER1A, FCER1G, FCER2,
FCGR1A, FCGR2B, FER, FFAR2, FYB1, GATA3, GP6, GPLD1, GPR33, ICOSLG, IFNG, IRAK1, IRAK2, IRF3, ITK, KHDRBS1, KIT, KLRD1, LAIR1, LAT, LAT2, LAX1, LBP, LCK, LCP2,
LIME1, LOC100683252, LOC100856021, LOC106557878, LOC119866326, LOC119877539, LOC478984, LOC482199, LOC482200, LOC484306, LOC484309, LOC611446, LTB4R, LY96, MALT1, MOG, MYD88, MYO1G, NCR3, NFAM1, NFATC2, NFKBIA, NFKBIZ, NOS2, NR4A3,
OAS1, PIGR, PIK3AP1, PLCG2, PRAM1, PRKCB, PRKCE, PRKD2, PTGDR2, PTPN22, PTPRC, RAB11FIP2, RC3H1, RC3H2, RELA, RGCC, RIPK2, RNF31, S100A14, SH2B2, SIVA1, SKAP1, SLC39A6, SOS1, SPPL3,
SYK, TEC, THEMIS, THEMIS2, TIRAP, TLR2, TLR4, TLR5, TNIP2, TRIL, TXK, VTCN1, WNK1, ZAP70
